Organism: Macaca mulatta
Source: Gene Ontology annotations
Aspect: cellular component
Evidence codes: IEA electronic annotation

Genes annotated directly (2):
- SHISA6 (shisa family member 6): located in, IEA
- SHISA7 (shisa family member 7): located in, IEA

Further genes annotated to more specific terms (8):
C1QL2, PLXNA4, MGLL, SORT1, PLXNC1, C1QL1, GRN, GRID2IP

GO term: asymmetric, glutamatergic, excitatory synapse
A neuron to neuron synapse with a postsynaptic density, that uses glutamate as a neurotransmitter and whose activity results in excitatory postsynaptic potentials.
Identifier: GO:0098985
Parent terms: is a asymmetric synapse; is a excitatory synapse; is a glutamatergic synapse
Child terms with annotated genes: cerebellar granule cell to Purkinje cell synapse (1); cerebellar climbing fiber to Purkinje cell synapse (7)
